GO term: positive regulation of TORC1 signaling
Species: Sus scrofa
Database: Gene Ontology annotations
Description: Any process that activates or increases the frequency, rate or extent of TORC1 signaling.
Identifier: GO:1904263
Synonyms: positive regulation of TORC1 signal transduction; up regulation of TORC1 signal transduction; up regulation of TORC1 signaling; up-regulation of TORC1 signal transduction; up-regulation of TORC1 signaling; upregulation of TORC1 signal transduction
Parent terms: is a positive regulation of TOR signaling; is a regulation of TORC1 signaling
Regulates: positively regulates TORC1 signaling
Aspect: biological process
Evidence codes: IBA biological aspect of ancestor; IEA electronic annotation; ISS sequence or structural similarity

Genes annotated directly (3):
- LAMTOR5 (late endosomal/lysosomal adaptor, MAPK and MTOR activator 5): involved in, ISS; IEA
- OGT (O-linked N-acetylglucosamine (GlcNAc) transferase): involved in, IEA; ISS
- ATP6V1A (ATPase H+ transporting V1 subunit A): involved in, IEA; ISS

Genes annotated directly: involved in, IBA; IEA (15):
- CEP192 (centrosomal protein 192)
- FLCN (folliculin)
- GPR137B (G protein-coupled receptor 137B)
- KLHL22 (kelch like family member 22)
- LAMTOR2 (late endosomal/lysosomal adaptor, MAPK and MTOR activator 2)
- LAMTOR3 (late endosomal/lysosomal adaptor, MAPK and MTOR activator 3)
- OTUD5 (OTU deubiquitinase 5)
- PIM1 (Pim-1 proto-oncogene, serine/threonine kinase)
- RRAGA (Ras related GTP binding A)
- RRAGB (Ras related GTP binding B)
- RRAGC (Ras related GTP binding C)
- RRAGD (Ras related GTP binding D)
- STAMBPL1 (STAM binding protein like 1)
- WDR24 (WD repeat domain 24)
- WDR59 (WD repeat domain 59)

Genes annotated directly: involved in, IEA (25):
TBK1 MIOS CLEC16A RPS6KB1 PIH1D1 SLC38A9 SRMS CASTOR1 EP300 PIP4P1 SAMTOR USP4 CTNS ATP6V0D1 RNF167 SESN2 GPR155 LARS1 MAT2A SYK FNIP1 RBX1 SRC CUL3 FNIP2

Genes annotated directly: involved in, IBA (6):
A0A287A0E5, A0A5G2Q9Z5, GPR137C, RHEB, RHEBL1, WAC
